Organism: Homo sapiens
Source: Harmonizome dataset Pathway Commons Protein-Protein Interactions
Set type: interacting protein
Association: protein-protein associations from low-throughput or high-throughput protein-protein interaction data
Measurement: association by data aggregation

Genes (964):
ABI1 ABLIM1 ABLIM3 ABR ACAP2 ACOT11 ACTC1 ACTG1 ACTG2 ACTN1 ACTN4 ACTR2 ACTR3 ADAM10 ADRM1 AGK AHNAK AIDA AKT1S1 ANKRD11 ANXA1 ANXA11 ANXA2 ANXA3 ANXA4
ANXA5 ANXA6 ANXA7 ANXA9 AP1G1 AP1M2 AP2A1 AP2B1 AP2M1 AP2S1 AP3D1 AR ARAP1 ARCN1 ARF1 ARF4 ARHGAP1 ARHGAP10 ARHGAP12 ARHGAP15 ARHGAP26 ARHGAP35 ARHGAP4 ARHGAP42 ARHGAP5
ARHGAP6 ARHGAP8 ARHGAP9 ARHGEF10L ARHGEF7 ARIH1 ARL1 ARL2 ARL6IP1 ARL8A ARPC1A ARPC2 ARPC3 ARPC4 ARPC5 ASAH1 ASPSCR1 ATAD3A ATG5 ATG7 ATM ATP5F1A ATP6V0C ATP6V0D1 ATP6V1A
ATP6V1B2 ATP6V1C1 ATP6V1C2 ATP6V1D ATP6V1E1 ATP6V1G1 ATP6V1H ATXN2L AXL B2M BAZ1A BAZ1B BCAP29 BCAP31 BCCIP BCLAF1 BCR BET1 BIN1 BIRC6 BLK BLNK BLOC1S5 BLOC1S6 BOD1L1
BRDT BTC BTK BUB3 BZW1 C1orf116 CAB39 CACYBP CADPS2 CALR CAMK2D CANX CAPZB CASK CAV1 CBL CBLB CBR1 CCDC50 CCM2L CCND1 CCNO CCT2 CCT3 CD19
CD247 CD28 CD3G CD44 CD59 CD79A CD79B CD80 CD86 CDC37 CDC42 CDC42BPB CDC5L CDIPT CDK1 CDK11A CDK4 CDK5 CENPV CEP170 CEP43 CFL1 CFL2 CHD3 CHD4
CHD8 CHMP1A CHMP1B CHMP2A CHMP3 CHMP5 CHP1 CISD2 CKAP5 CLTA CLTC CNN2 CNPY3 CNTRL COG3 COG4 COMMD3 COPB1 COPB2 COPE COPG1 COPZ1 CORO1B CORO1C CPNE1
CPNE3 CPSF6 CRCP CRK CSNK1A1 CSNK1D CSNK2A2 CTNNB1 CTNND1 CTTN CUX1 DAPK3 DBN1 DCAF7 DCTN2 DCTN3 DCUN1D4 DDX39B DDX5 DDX6 DGKK DGKQ DHX8 DHX9 DIAPH1
DIDO1 DLD DLST DNAJA2 DNAJC21 DNM2 DNMBP DOCK1 DOCK5 DOCK6 DOCK9 DST DUSP3 DUT DVL1 DVL2 DVL3 DYNC1H1 DYNC1I2 DYNC1LI2 DYNLL1 DYRK1A ECSIT EEF1A1 EEF1G
EEF2 EFNA1 EFNA2 EFNA3 EFNA4 EFNA5 EFNB1 EFNB2 EFNB3 EGF EGFR EHD1 EHD4 EIF2B1 EIF2B2 EIF2B3 EIF2B4 EIF2B5 EIF2D EIF4A1 EIF4A3 EIF4G3 ELAVL1 ELMO3 EPB41L2
EPB41L5 EPHA1 EPHA10 EPHA2 EPHA3 EPHA4 EPHA5 EPHA6 EPHA7 EPHA8 EPHB1 EPHB2 EPHB3 EPHB4 EPHB6 EPO EPOR EPPK1 EPS8 EPS8L2 EPS8L3 ERBB2 ERBB3 ERBB4 ERBIN
EREG ERGIC1 ERGIC3 ERLIN1 ERLIN2 ESR1 EXOC1 EXOC2 EXOC3 EXOC4 EXOC5 EXOC6 EXOC7 EXOC8 FCGR1A FCGR2A FCGR3A FGD4 FGF1 FGF10 FGF16 FGF17 FGF18 FGF19 FGF2
FGF20 FGF22 FGF23 FGF3 FGF4 FGF5 FGF6 FGF7 FGF8 FGF9 FGFR1 FGFR1OP2 FGFR2 FGFR3 FGFR4 FGR FLII FLNA FLNB FLOT1 FNBP1L FNTA FRMPD3 FRS2 FSCN1
FUCA1 FYN GAA GAB1 GAB2 GAPVD1 GBF1 GDI2 GIGYF2 GLYR1 GMFB GNA11 GNAI1 GNAI2 GNAI3 GNAS GNB1 GNB2 GNB3 GNB4 GNB5 GNG10 GNG11 GNG12 GNG13
GNG2 GNG3 GNG4 GNG5 GNG7 GNG8 GNGT1 GNGT2 GOLIM4 GOLPH3 GOPC GOSR1 GOSR2 GPRC5A GRAP2 GRB2 GRIPAP1 GRWD1 GSK3B GSN GSTM1 GSTM3 GSTP1 H2AC19 H2BC9
H3C2 H4C6 HADHB HBEGF HCFC1 HCK HGS HLA-C HLA-E HNRNPA1 HNRNPA2B1 HNRNPF HNRNPH1 HNRNPH2 HNRNPK HNRNPU HOOK1 HRAS HSP90AA1 HSP90AB1 HSPA1B HSPA1L HSPA5 HSPA8 HSPB1
HSPD1 HSPH1 HTRA1 HTT IGHE IGHG1 IGHG2 IGHG3 IGHG4 IGKC IGKV1-5 IGKV4-1 IGLC1 IGLC2 IGLC3 IGLC6 IL2 IL2RA IL2RB IL2RG ILF3 ILKAP IMPDH2 IPCEF1 IPO4
IPO7 IQGAP1 IQGAP2 IQGAP3 IRS1 IRS2 IST1 ITGB4 ITK ITPR1 ITPR2 ITPR3 JAK1 JAK2 JAK3 KDR KIF1A KIF20B KIF2A KIF4A KIF5B KIFC1 KIT KITLG KL
KLB KLC1 KLC2 KLC4 KLRC2 KLRD1 KLRK1 KRAS KRT17 KRT18 KRT7 KRT8 LAMP1 LAT LAT2 LCK LCP2 LEMD3 LGMN LGR5 LIMA1 LIN7C LMNA LMO7 LRCH1
LRCH4 LRP10 LRRFIP1 LRRFIP2 LUC7L2 LUZP1 LYN MAD2L1 MAP2K3 MAP2K4 MAPK1 MAPK14 MAPK3 MAPK7 MAPK8 MAPK8IP3 MAPKAPK3 MAPRE1 MARCHF7 MARK2 MATR3 MCM2 MED21 MET MOSPD2
MPRIP MRGBP MTOR MVP MYH10 MYH14 MYH9 MYL12A MYL6 MYO18A MYO1A MYO1B MYO1C MYO3B MYO6 MYO7B MYOF NAPG NCAPG NCKAP5 NEK3 NEXN NFATC1 NHERF1 NHERF2
NIBAN2 NONO NPM1 NRAS NRBP1 NRG1 NRG2 NRG3 NRG4 NSF NSMCE3 NUCLEOLIN NUDC NUP50 OPA1 OPHN1 OSBP OSBPL10 PABPC1 PAK1 PAK2 PAWR PCMT1 PDCD4 PDCD6
PDCD6IP PDGFA PDGFB PDGFRA PDGFRB PDLIM7 PDS5A PDS5B PELP1 PGAM5 PHB1 PHB2 PHF10 PHGDH PIK3AP1 PIK3C2B PIK3CA PIK3CB PIK3CD PIK3CG PIK3R1 PIK3R2 PIK3R3 PIK3R5 PIK3R6
PIN1 PIP4K2A PIP4K2B PIP5K1A PIP5K1B PIP5K1C PITPNA PITPNB PJA1 PKM PKN2 PLA2G4A PLA2G4B PLCG1 PLEC PLEK2 PLEKHA2 PLEKHA5 PLEKHA7 PLEKHF2 PLEKHG3 PLEKHH1 PLIN3 PLS1 PLS3
PNMA1 POGZ PPIA PPM1A PPM1B PPP1CA PPP1CB PPP1R12A PPP1R7 PPP1R9B PPP2CA PPP3CA PPP4R3A PPP5C PPP6R3 PRAF2 PRDX1 PRKAB1 PRKAG1 PRKAR2A PRKCD PRKDC PRLR PRMT5 PSEN1
PSPC1 PTBP1 PTEN PTK2 PTP4A1 PTPN1 PTPN11 PTPN6 RAB10 RAB11B RAB11FIP5 RAB13 RAB14 RAB17 RAB18 RAB19 RAB1A RAB21 RAB23 RAB2A RAB33B RAB35 RAB3GAP1 RAB43 RAB5A
RAB5B RAB5C RAB6A RAB7A RAB8A RAB9A RABAC1 RABEP1 RABL3 RABL6 RAC1 RAC2 RAC3 RACGAP1 RACK1 RAD23A RAI14 RALA RALB RAN RANBP1 RANBP17 RANGAP1 RAP1A RAP1B
RAP1GDS1 RAP2B RAPGEF4 RASL11A RBBP6 RBBP7 RBX1 RCC2 RHEB RHOA RHOB RHOBTB1 RHOBTB2 RHOC RHOD RHOF RHOG RHOH RHOJ RHOQ RHOT1 RHOT2 RHOU RHOV RIF1
RIMS1 RINT1 RMND1 RPL10 RPL12 RPL18 RPL18A RPL21 RPL23 RPL23A RPL24 RPL26 RPL27 RPL27A RPL3 RPL30 RPL31 RPL35A RPL36 RPL4 RPL7 RPLP2 RPS11 RPS13 RPS14
RPS15A RPS16 RPS18 RPS20 RPS23 RPS25 RPS26 RPS28 RPS3 RPS3A RPS5 RPS6KA5 RPS8 RPS9 RRAS2 RSF1 RSU1 RTN3 RUVBL1 RUVBL2 S100A6 SACK1G SACM1L SAFB2 SAR1A
SCAMP1 SCAMP2 SCAMP3 SCARB2 SCFD1 SCFD2 SCIN SCP2 SDF4 SEC22B SEC23A SEC31A SEC61A1 SEC61B SEL1L SEPTIN10 SEPTIN11 SEPTIN14 SEPTIN2 SEPTIN7 SEPTIN8 SEPTIN9 SERBP1 SERPINH1 SF3A3
SFT2D3 SGK3 SH2D2A SH3BP2 SHB SHC1 SHMT2 SIGMAR1 SIK3 SKP1 SLC25A12 SLC25A3 SLC25A33 SLC25A4 SLC30A9 SMAD2 SMAD3 SMAD4 SMARCA5 SMC1A SMC2 SMC3 SMC4 SMU1 SMURF2
SNAP23 SNF8 SNPH SNRPD2 SNW1 SNX1 SNX12 SNX13 SNX14 SNX2 SNX3 SNX4 SNX5 SOCS1 SOS1 SPECC1 SPECC1L SPTAN1 SPTBN1 SQOR SRC SRGAP1 SRGAP3 SRP14 SRP9
SRPK2 SRRT SRSF10 SSBP1 ST13 STAG1 STAM STAMBPL1 STARD10 STARD5 STAT1 STAT3 STEAP3 STK24 STOML2 STX12 STX16 STX17 STX18 STX3 STX4 STX5 STXBP2 STXBP3 SVIL
SWAP70 SYK SYNE2 SYNJ2BP SYNPO TAGLN2 TAOK2 TAP1 TAP2 TARBP2 TBC1D4 TCP1 TCP11 TEC TFAP2A TFRC THOP1 THRAP3 TJP1 TJP2 TLN1 TLN2 TM9SF1 TMED10 TMOD3
TNFAIP8 TOM1 TOM1L1 TP53BP2 TPM1 TPM2 TPX2 TRAPPC3 TRAPPC4 TRAT1 TREM2 TRIM24 TRIM28 TRRAP TTN TUBA1B TUBA4A TUBB TUBB3 TUBB4B TUFM TXK TXLNA TXLNG TYROBP
U2AF2 UACA UBB UBC UBE4B UCHL3 UGDH UHRF1 ULK3 UNC93B1 URGCP USE1 USH1C USP38 USP7 USP8 USP9X VAC14 VAMP3 VAMP7 VAMP8 VAPA VAPB VASP VAV1
VAV3 VCPIP1 VEGFA VIPAS39 VPS16 VPS18 VPS25 VPS26A VPS28 VPS29 VPS33A VPS33B VPS35 VPS36 VPS37B VPS4A VPS4B VPS51 VTA1 VTI1A WASF2 WASHC2A WASL WDR1 WWP2
XPO4 XPO7 XPOT XRCC6 YES1 YTHDF2 YY1 ZFPL1 ZFYVE1 ZFYVE9 ZMYM2 ZW10 ZWILCH ZWINT

Gene set: VAV2
vav 2 guanine nucleotide exchange factor. VAV2 is the second member of the VAV guanine nucleotide exchange factor family of oncogenes. Unlike VAV1, which is expressed exclusively in hematopoietic cells, VAV2 transcripts were found in most tissues. Alternatively spliced transcript variants encoding different isoforms have been found for this gene. [provided by RefSeq, Aug 2008] (NCBI Entrez Gene Database, 7410)
Link: http://www.ncbi.nlm.nih.gov/gene/7410
